Organism: Candidozyma auris
Source: Gene Ontology annotations
Aspect: biological process
Evidence codes: IEA electronic annotation

Genes annotated directly (2):
- CJI97_002426: acts upstream of or within, IEA
- CJI97_000203: acts upstream of or within, IEA

GO term: leucyl-tRNA aminoacylation
The process of coupling leucine to leucyl-tRNA, catalyzed by leucyl-tRNA synthetase. The leucyl-tRNA synthetase is a class-I synthetase. The activated amino acid is transferred to the 2'-OH group of a leucine-accetping tRNA. The 2'-O-aminoacyl-tRNA will ultimately migrate to the 3' position via transesterification.
Identifier: GO:0006429
Parent terms: is a tRNA aminoacylation for protein translation
